Cell type: Endothelial progenitor cell, Embryo
Species: Mus musculus
Database: CellMarker 2.0
Cell Ontology: CL:0002546
Papers: Peg3/PW1 Is a Marker of a Subset of Vessel Associated Endothelial Progenitors. Stem cells (Dayton, Ohio) 2017 (PMID 28090691)
Tissue: Embryo
Condition: normal

Marker genes (1):
- Peg3 (paternally expressed 3): experiment (PMID 28090691)
